Relations of Homo sapiens MEIS1 in MSigDB transcription factor motif sets, through Pathway Commons

MEIS1 controls expression of AAMDC; AAR2; ABCC6; ABCG4; ABHD2; ABHD5; ABI3BP; ABL2; ABRAXAS2; ABTB2; ACACA; ACADSB; ACAN; ACTL6B; ACTN2; ACTR1A; ACVR2A; ADAMTS3; ADAMTSL2; ADCY10; ADCY5; ADCY8; ADGRB3; ADGRL2; ADNP.
MEIS1 controls expression of ADRA1B; AGER; AGTR1; AHR; AK2; AKIRIN2; AKTIP; ALDH3B1; ALDOC; AMER1; AMOT; AMPD1; ANK2; ANKRD12; ANKRD13A; ANKRD35; ANKS1B; ANXA1; AP1AR; AP2M1; AP3S1; AP4S1; APBA1; APBB1; APLN.
MEIS1 controls expression of APOBEC2; APOO; ARF3; ARFGAP2; ARFGAP3; ARFGEF1; ARHGAP1; ARHGAP33; ARHGAP45; ARHGDIB; ARHGEF12; ARL3; ARL4C; ARMCX3; ARMCX4; ARPC1A; ARPC5; ARRDC4; ASB15; ASCL1; ASH1L; ASXL1; ATG12; ATL1; ATP13A4.
MEIS1 controls expression of ATP1A3; ATP1B4; ATP2B3; ATP2C1; ATP6V0A2; ATP6V0D1; ATP6V1B2; ATXN7L2; AZIN1; B3GALT2; B3GAT3; BACE1; BACH2; BAD; BANF1; BARX2; BASP1; BAZ1A; BAZ2A; BCL6B; BCL9; BCOR; BEND4; BEST3; BHLHE40.
MEIS1 controls expression of BIN3-IT1; BLTP3A; BLZF1; BMP1; BNC2; BRAF; BRK1; BUD31; C11orf16; C12orf42; C1QL1; C1orf122; C1orf43; C21orf58; C8orf17; C9orf78; CAB39; CABP5; CACNA1E; CACNA1S; CACNB3; CACNG3; CALD1; CAMKK2; CAMSAP1.
MEIS1 controls expression of CAPN11; CAPN6; CASK; CASKIN1; CAST; CAV3; CBX4; CBX6; CCDC47; CCN4; CCT7; CD248; CD276; CD47; CD79B; CDC42BPA; CDC42BPB; CDC42EP3; CDH13; CDIN1; CDK14; CDK17; CDKN2B; CDKN2C; CEBPB.
MEIS1 controls expression of CEP112; CEP57; CHD2; CHMP1B; CHN2; CHODL; CHRNA1; CHRNB3; CHRNE; CISH; CKAP4; CLIC5; CLN3; CLPX; CLSTN2; CLTC; CLTRN; CMTM4; CNIH3; CNOT2; CNOT4; CNOT6L; CNTLN; CNTN2; CNTNAP5.
MEIS1 controls expression of COCH; COL11A1; COL7A1; COPS3; COPZ2; CPA4; CPA5; CRAT; CREB3L1; CREB5; CREBL2; CREBZF; CRH; CRNKL1; CRX; CSF3R; CSMD3; CSPG4; CTNNBIP1; CTSA; CTSK; CXXC5; CXorf58; CYB5D2; CYB5R4.
MEIS1 controls expression of CYLD; CYSLTR1; DAP3; DARS1; DCAF17; DDC; DDIT3; DDX42; DDX50; DDX6; DENND2C; DENND4A; DES; DHRS3; DHX37; DICER1; DIO2; DIP2B; DLL1; DLL4; DLST; DMC1; DMD; DMTF1; DMXL1.
MEIS1 controls expression of DNAH10; DNAJA4; DNAJB5; DNAJB7; DNAJC1; DNASE2B; DNM3; DNMT1; DOCK4; DOK7; DOLPP1; DOP1A; DPF1; DPF3; DPP10; DRD3; DSCAM; DSPP; DYNC1I1; DYNC1I2; DYNLRB2; DYSF; E2F8; E4F1; EBF2.
MEIS1 controls expression of EDA; EDEM3; EDN1; EFNA4; EIF1AD; EIF2AK3; EIF4E; EIF4ENIF1; EIF4H; EIF5A; ELAVL2; ELAVL4; ELF4; ELK3; ELMO1; ELMO2; ELOVL5; EML1; EN1; ENPP2; ENSA; ENTPD1; ENTPD7; EP300; EPB41.
MEIS1 controls expression of EPCIP; EPG5; EPHA3; EPHB2; ERCC6L2; ERCC8; ERLIN1; ERRFI1; ESRRB; ESRRG; ETS1; ETV1; EVX1; EXOC6; EXTL2; EYA1; EYA2; EYA4; FAF1; FAM107A; FAM110D; FAM193B; FAM217B; FAM76A; FAM76B.
MEIS1 controls expression of FAM91A1; FASTKD2; FBXO16; FBXO24; FBXO32; FBXO5; FBXW7; FERRY3; FEZF2; FGF12; FGF13; FGF16; FIGN; FILIP1; FKBP3; FLRT1; FLRT3; FLT3LG; FOS; FOXB1; FOXI1; FOXO3; FOXP2; FRMD6; FXR1.
MEIS1 controls expression of FZD9; G2E3; GAB2; GAD1; GALNT15; GARRE1; GATA6; GATM; GBF1; GBX2; GCAT; GCNT2; GHDC; GIPR; GJA1; GLI1; GMCL2; GNA13; GNAO1; GNAQ; GNB1L; GNB4; GNL1; GNL2; GNL3.
MEIS1 controls expression of GOLGA1; GOLGA2P5; GOLGA4; GOLGA6A; GOLGA6L2; GOLGA8A; GOLPH3L; GPC3; GPHN; GPM6A; GPR119; GPR137; GPR156; GPR22; GRB10; GRB7; GREB1L; GREM1; GRIA1; GRIA3; GRIK1; GRIK3; GRK7; GRM6; GRM8.
MEIS1 controls expression of GTF2H1; H1-0; H2AZ1; HCAR2; HCAR3; HCFC2; HCN1; HCN4; HCRTR2; HDAC6; HEPH; HES6; HFM1; HIC1; HIC2; HIF1A; HINT2; HIP1; HIPK1; HJV; HLX; HMGCS1; HMGN2; HMGN2P46; HMGN5.
MEIS1 controls expression of HNF1B; HNF4G; HOXA1; HOXA11; HOXA2; HOXA3; HOXA6; HOXB2; HOXB7; HOXC12; HOXC4; HOXC5; HOXD9; HPS5; HR; HRAS; HRK; HS3ST3A1; HSD11B1; HSPB7; HTR7; HUNK; ID1; IGF2BP1; IGSF21.
MEIS1 controls expression of IKZF2; IKZF5; IL10; IL11RA; IL16; IL17A; IL17RC; IL19; IL1RN; IL4; INPPL1; INSM1; IP6K3; IRS1; IRX3; IRX4; ITCH; ITGB3BP; ITGB6; ITPK1; ITPRIPL1; JARID2; JPH1; JUP; KAT5.
MEIS1 controls expression of KAT6A; KBTBD8; KCNAB3; KCNH2; KCNIP2; KCNK10; KCNQ4; KCNQ5; KCNV2; KCTD7; KCTD8; KDM4C; KDM6A; KIAA2013; KIF1B; KIFAP3; KIRREL3; KIRREL3-AS3; KITLG; KIZ; KLF10; KLF12; KLF14; KLF5; KLF7.
MEIS1 controls expression of KLHL1; KLHL4; KLRC2; KLRC3; KMT2C; KPNA4; KRT14; KRT2; KRT35; KRT9; KRTAP17-1; KTN1; LACRT; LAMA3; LCOR; LENG9; LHFPL6; LHX1; LHX6; LHX9; LIMK2; LIN28A; LINC00173; LINC01565; LINC03124.
MEIS1 controls expression of LIX1; LMO2; LMO3; LNPEP; LNPK; LONRF3; LPAR1; LPCAT3; LRCH4; LRGUK; LRMDA; LRP6; LRRTM3; LRRTM4; LSAMP; LUC7L3; MAB21L2; MAF; MAGI3; MAML2; MAP1A; MAP1LC3B; MAP2; MAP2K5; MAP3K13.
MEIS1 controls expression of MAP3K3; MAP4K4; MAPT; MARK2; MBD6; MBNL1; MCAM; MCTS1; MDH1B; MDK; MED13; MED26; MEIS2; MEOX2; METTL8; METTL9; MGAT4C; MGLL; MINDY1; MINDY3; MIR22HG; MIR9-1HG; MITF; MKRN4P; MN1.
MEIS1 controls expression of MOB3A; MON1A; MPPED2; MRGPRF; MRPL49; MRPS18B; MSI2; MTCL2; MTMR3; MTSS1; MXD1; MXD4; MYB; MYBPC1; MYC; MYCLP1; MYF6; MYL1; MYLK2; MYO1C; MYOZ2; MYT1; N6AMT1; NAA40; NAP1L5.
MEIS1 controls expression of NAV2; NAV3; NCALD; NCAM1; NCDN; NCOA6; NDP; NDST3; NDST4; NEDD4; NEURL2; NEUROD2; NEUROD4; NEUROG2; NF2; NFATC4; NFIL3; NFKB2; NFRKB; NHLH2; NIN; NIPBL; NLK; NME7; NMNAT2.
MEIS1 controls expression of NMNAT3; NNAT; NOG; NOL4; NOL4L; NOP56; NOVA1; NPEPPS; NPPA; NPVF; NR2E1; NR2E3; NR2F2; NRAP; NRAS; NRF1; NRG1; NRG2; NRGN; NRIP2; NRP1; NRSN1; NRXN1; NSD3; NSG2.
MEIS1 controls expression of NSL1; NTRK1; NXF1; NXPH4; NYX; OBSCN; ODF2; OFCC1; OLFM1; OLIG2; OMA1; ONECUT2; OR8B8; OSBP; OSR1; OTOP2; OTP; OTX2; P4HA2; PABIR1; PABPN1; PACRG; PADI1; PAFAH1B1; PAK3.
MEIS1 controls expression of PARP16; PASK; PATE2; PAX2; PAX3; PAX6; PBRM1; PBX3; PCBP4; PCCB; PCDH10; PCDH17; PCDHGC3; PCF11; PCNT; PCP4; PCSK2; PDGFC; PDGFRA; PDHA2; PDLIM1; PDLIM4; PDZD7; PDZRN4; PELI2.
MEIS1 controls expression of PFKFB3; PHC2; PHF12; PHF20L1; PHLDB1; PHOX2B; PIANP; PIAS1; PIK3CG; PIK3R1; PIK3R3; PIM2; PITPNB; PITX2; PLAGL2; PLAU; PLCB2; PLCD1; PLEKHA6; PLP1; PLPPR2; PLS3; PLSCR3; PLXNA2; PNOC.
MEIS1 controls expression of POFUT1; POU2AF1; POU3F3; POU4F1; POU4F2; POU4F3; POU5F2; PPARGC1A; PPARGC1B; PPIL4; PPM1D; PPP1R10; PPP1R1B; PPP1R3D; PPP1R7; PPP2R2B; PPP2R5B; PPP2R5C; PPP3CA; PPP3CB; PRADC1; PRDM1; PRICKLE1; PRKN; PRM1.
MEIS1 controls expression of PROK2; PRR11; PRR3; PRR34; PRRG4; PRRT1; PSIP1; PSMA6; PSMD1; PSME3; PSME3IP1; PTCH1; PTGR3; PTH1R; PTK2B; PTN; PTPA; PTPN1; PURA; PXMP4; QRFP; R3HDM1; R3HDM2; RAB10; RAB1A.
MEIS1 controls expression of RAB7A; RAB8A; RAC2; RAD51AP1; RALBP1; RAMP2; RANBP3L; RARB; RASGRF1; RBBP8NL; RBFOX1; RBM10; RBM39; RBM5; RBMS1; RBX1; RCOR2; REEP1; RESF1; RFC1; RFTN2; RFX3; RGS6; RHOBTB1; RHOD.
MEIS1 controls expression of RHOJ; RIOK3; RLIM; RNASE11; RNASE4; RNF14; RORA; RPLP0; RPP25; RPS6KB1; RSBN1; RSF1; RSPRY1; RTL10; RTRAF; RUNX1; RUNX1T1; RXRG; SALL4; SAMD11; SASS6; SATB1; SCFD2; SCGN; SCML1.
MEIS1 controls expression of SCUBE3; SDK2; SEL1L3; SEMA4A; SEMA6C; SEMA6D; SEPHS2; SERBP1; SESN1; SESN2; SFXN2; SGIP1; SGK2; SGK3; SH2D1A; SH2D3C; SH3BP5; SH3D21; SHANK2; SHOX2; SHROOM2; SIM1; SIRT1; SIX5; SKA2.
MEIS1 controls expression of SKAP1; SKIDA1; SLC12A2; SLC16A6; SLC22A11; SLC22A8; SLC23A2; SLC25A12; SLC25A14; SLC25A25; SLC26A7; SLC30A4; SLC35D1; SLC38A9; SLC44A1; SLC7A11; SLC9A9; SLIT3; SMARCA2; SMG5; SMOC1; SMPD3; SMPX; SMYD1; SNAI1.
MEIS1 controls expression of SNTG1; SOBP; SORBS1; SOST; SOX14; SOX2; SOX4; SOX5; SPAG8; SPAG9; SPARCL1; SPIB; SPINK5; SPOCK2; SPRED1; SPTB; SREBF2; SRGAP2; SRPK2; SS18; SSBP4; SSH2; ST13P4; ST3GAL5; ST8SIA2.
MEIS1 controls expression of STARD6; STC2; STEAP4; STK3; STK40; STRN; STRN3; STT3B; STX4; STX6; SUFU; SUGP1; SUN2; SYNPO2L; SYNPR; SYNRG; SYTL2; SYVN1; TAAR5; TAB2; TACC1; TAF10; TAF5; TAFA1; TAGLN3.
MEIS1 controls expression of TAOK1; TAOK2; TBL1X; TBPL1; TBR1; TBX2; TBX4; TBX5; TCEANC2; TCF3; TCF7L1; TCF7L2; TEAD3; TET2; TFAP2A; TFAP2D; TFAP4; TFDP2; TGFB3; TGIF1; TGIF2; TGM3; TGM7; THRA; TIAL1.
MEIS1 controls expression of TIAM1; TIMP4; TJAP1; TJP2; TLE1; TLE4; TLK2; TMEM109; TMEM125; TMEM126B; TMEM135; TMEM154; TMEM229B; TMEM35A; TMEM59; TMEM62; TMEM71; TMEM79; TMIE; TMIGD1; TMTC2; TNFRSF19; TNFRSF8; TNIP1; TNKS.
MEIS1 controls expression of TNKS1BP1; TNNC1; TNPO1; TNRC6A; TNS2; TOP1; TPM2; TRAF3; TRERF1; TRIM55; TRMT13; TSHZ2; TSHZ3; TTC12; TTF2; TTLL11; TTN; TUBB2B; TUBB4A; TXLNG; UBE2H; UBE3A; UBE3D; UBP1; UBR1.
MEIS1 controls expression of UBR5; UBXN10; UCP3; UNC13B; UNC5C; UNC79; USF1; USH1G; USP15; USP2; USP32; UST; UTY; UVRAG; VEGFD; VIL1; VILL; VIP; VLDLR; VPS18; VRK1; WARS1; WDR20; WDR49; WDR81.
MEIS1 controls expression of WDR82; WFIKKN2; WIPF1; WNK4; WNT10A; WNT2; WNT3; WNT4; WNT6; WWC1; XPO1; XPO7; YARS1; YIPF4; YRDC; YTHDF1; YY1AP1; ZBTB11; ZBTB16; ZBTB17; ZBTB18; ZC3H13; ZC3H18-AS1; ZFHX3; ZFHX4.
MEIS1 controls expression of ZIC3; ZIC4; ZIC5; ZMYND8; ZNF277; ZNF281; ZNF362; ZNF408; ZNF414; ZNF485; ZNF570; ZNF593; ZNF638; ZNRF1; ZPR1; ZSWIM2; ZZEF1.
MEIS1 has its expression controlled by AHR; CDX2; CEBPA; CRX; CUX1; DDIT3; E2F1; ELK1; ETV7; FOXA1; FOXF2; FOXO4; GATA4; GFI1; GTF2A1; GTF2A2; HMGA1; LEF1; MAZ; NR1H4; PAX4; PCBP1; POU1F1; POU2F1; POU6F1.
MEIS1 has its expression controlled by PRRX2; SMAD3; SOX9; SP1; SRF; STAT1; STAT2; TBP.